C15orf39
Homo sapiens, Enrichr library BioPlex 2017

Set type: proteins that physically interact with the named protein or belong to its complex
Resource: http://bioplex.hms.harvard.edu/

Genes (14):
- CARD8 (caspase recruitment domain family member 8)
- CCNJL (cyclin J like)
- CDC16 (cell division cycle 16)
- CDH19 (cadherin 19)
- CTBP1 (C-terminal binding protein 1)
- DYNC1I1 (dynein cytoplasmic 1 intermediate chain 1)
- IL17RA (interleukin 17 receptor A)
- KLHL10 (kelch like family member 10)
- NCAPH2 (non-SMC condensin II complex subunit H2)
- OLFM2 (olfactomedin 2)
- P4HA2 (prolyl 4-hydroxylase subunit alpha 2)
- PRMT2 (protein arginine methyltransferase 2)
- RFPL4B (ret finger protein like 4B)
- SPATA1 (spermatogenesis associated 1)
